PMC6428271 F5
Homo sapiens, Enrichr library PFOCR Pathways 2023

Study: PMC6428271
Set type: genes read from a pathway figure of a published paper
Resource: https://pfocr.wikipathways.org/

Genes (30):
- ARHGDIB (Rho GDP dissociation inhibitor beta)
- BAD (BCL2 associated agonist of cell death)
- CDC37 (cell division cycle 37, HSP90 cochaperone)
- CYCS (cytochrome c, somatic)
- DAXX (death domain associated protein)
- DFFA (DNA fragmentation factor subunit alpha)
- DFFB (DNA fragmentation factor subunit beta)
- DIABLO (diablo IAP-binding mitochondrial protein)
- FADD (Fas associated via death domain)
- FAS (Fas cell surface death receptor)
- GAS2 (growth arrest specific 2)
- GDF15 (growth differentiation factor 15)
- HTRA2 (HtrA serine peptidase 2)
- ILK (integrin linked kinase)
- LIMK1 (LIM domain kinase 1)
- LMNA (lamin A/C)
- MCL1 (MCL1 apoptosis regulator, BCL2 family member)
- MDM2 (MDM2 proto-oncogene)
- MTOR (mechanistic target of rapamycin kinase)
- NANOG (Nanog homeobox)
- PDK1 (pyruvate dehydrogenase kinase 1)
- RHEB (Ras homolog, mTORC1 binding)
- SPTAN1 (spectrin alpha, non-erythrocytic 1)
- TANK (TRAF family member associated NFKB activator)
- TBK1 (TANK binding kinase 1)
- TNF (tumor necrosis factor)
- TRADD (TNFRSF1A associated via death domain)
- TRAF2 (TNF receptor associated factor 2)
- TSC2 (TSC complex subunit 2)
- XIAP (X-linked inhibitor of apoptosis)
